ACA codon-amino acid adaptor activity
Drosophila melanogaster, Gene Ontology annotations

A triplet codon-amino acid adaptor activity that recognizes an ACA codon.

Identifier: GO:0033439
Parent terms: is a triplet codon-amino acid adaptor activity
Aspect: molecular function
Evidence codes: ISM sequence model

Genes annotated directly (6):
- tRNA:Thr-TGT-2-1 (transfer RNA:Threonine-TGT 2-1): enables, ISM PMID:26673694
- tRNA:Thr-TGT-2-5 (transfer RNA:Threonine-TGT 2-5): enables, ISM PMID:26673694
- tRNA:Thr-TGT-2-3 (transfer RNA:Threonine-TGT 2-3): enables, ISM PMID:26673694
- tRNA:Thr-TGT-2-4 (transfer RNA:Threonine-TGT 2-4): enables, ISM PMID:26673694
- tRNA:Thr-TGT-2-2 (transfer RNA:Threonine-TGT 2-2): enables, ISM PMID:26673694
- tRNA:Thr-TGT-1-1 (transfer RNA:Threonine-TGT 1-1): enables, ISM PMID:26673694
